# pheochromocytoma/paraganglioma syndrome 6

Organism: Rattus norvegicus
Source: Alliance of Genome Resources disease annotations
Evidence codes: IEA electronic annotation

A paraganglioma characterized by the development of neuroendocrine neoplasms, known as paragangliomas that has material_basis_in heterozygous mutation in the SLC25A11 gene on chromosome 17p13.

Associated genes (1):
- Slc25a11 (solute carrier family 25 member 11): implicated via orthology, IEA based on SLC25A11 (Hsa)

Identifier: DOID:0061221
Synonyms: Paragangliomas 6; PGL6; PPGL6; SLC25A11-RELATED CONDITION
Parent terms: is a Hereditary Paraganglioma-Pheochromocytoma Syndromes
